microRNA set: CD15 specific
Species: Homo sapiens
Database: miEAA, Published Immune cells mature

microRNAs (35):
- hsa-miR-96-5p
- hsa-miR-34b-5p
- hsa-miR-143-5p
- hsa-miR-3189-3p
- hsa-miR-624-5p
- hsa-miR-627-5p
- hsa-miR-650
- hsa-miR-424-3p
- hsa-miR-769-3p
- hsa-miR-193b-5p
- hsa-miR-519e-5p
- hsa-miR-3136-5p
- hsa-miR-202-3p
- hsa-miR-148a-5p
- hsa-miR-491-5p
- hsa-miR-628-3p
- hsa-miR-548e-3p
- hsa-miR-3923
- hsa-miR-744-3p
- hsa-miR-548d-5p
- hsa-miR-629-3p
- hsa-miR-2115-5p
- hsa-miR-3621
- hsa-miR-145-3p
- hsa-miR-2355-5p
- hsa-miR-3616-3p
- hsa-miR-143-3p
- hsa-miR-2276-3p
- hsa-miR-551a
- hsa-miR-338-5p
- hsa-miR-1306-3p
- hsa-miR-551b-3p
- hsa-miR-548c-5p
- hsa-miR-1307-3p
- hsa-miR-30c-1-3p
